MAPK12 (Homo sapiens): relations recorded in curated interaction databases

MAPK12 interacts with AMY1A (IntAct/BioGRID) [PMID 32707033]; AMY1B (IntAct/BioGRID) [PMID 32707033]; AMY1C (IntAct/BioGRID) [PMID 32707033]; APP (IntAct) [PMID 32814053]; BUB1B (IntAct/BioGRID) [PMID 32707033]; CDC14A (BioGRID) [PMID 20236090]; CDC14B (BioGRID) [PMID 20236090]; CDK1 (BioGRID) [PMID 20236090]; CDKL3 (IntAct/BioGRID) [PMID 32707033]; DLG1 (IntAct/BioGRID/HPRD) [PMID 16637659, 25241761, 27416801, 29144123, 30126976]; DLG2 (HPRD) [PMID 16637659]; DLG3 (HPRD) [PMID 16637659]; DLG4 (HPRD) [PMID 16637659]; DUSP1 (IntAct/BioGRID/HPRD) [PMID 11062068, 25241761]; EEF2K (HPRD) [PMID 12171600]; ERBIN (BioGRID) [PMID 15123239]; FKBP5 (IntAct/BioGRID) [PMID 32707033]; GCH1 (BioGRID) [PMID 19294699]; GCN1 (IntAct/BioGRID) [PMID 32707033]; GJC1 (BioGRID) [PMID 33961781]; GRB2 (HPRD) [PMID 9019171]; GTF2I (IntAct/BioGRID) [PMID 21988832]; HMGCS1 (BioGRID) [PMID 19953087]; HTRA2 (BioGRID) [PMID 17906618]; KATNA1 (BioGRID) [PMID 35831314].
MAPK12 interacts with KRAS (BioGRID) [PMID 35831314]; MAP2K3 (HPRD) [PMID 11062067]; MAP2K4 (HPRD) [PMID 11062067]; MAP2K6 (IntAct/BioGRID/HPRD) [PMID 11062067, 12761180, 32707033]; MAPK1 (IntAct/BioGRID) [PMID 23602568]; MAPK11 (IntAct/BioGRID) [PMID 32707033]; MAPK13 (IntAct/BioGRID) [PMID 26186194, 28514442, 32707033, 33961781]; MAPK15 (IntAct/BioGRID) [PMID 23602568]; MAPKAPK5 (HPRD) [PMID 9628874]; MAPT (BioGRID/HPRD) [PMID 9832145, 15632108]; MBP (BioGRID) [PMID 17906618]; MYLK3 (IntAct/BioGRID) [PMID 26186194, 28514442, 33961781]; NHERF2 (BioGRID) [PMID 33961781]; NLK (BioGRID) [PMID 33961781]; PARP11 (IntAct/BioGRID) [PMID 26186194, 28514442, 33961781]; PATJ (HPRD) [PMID 16637659]; PDGFRL (IntAct/BioGRID) [PMID 24412244]; PFKM (BioGRID) [PMID 35831314]; PKM (IntAct) [PMID 24606918]; PKN1 (IntAct/BioGRID/HPRD) [PMID 12761180]; PNMA2 (IntAct/BioGRID) [PMID 32707033]; PRKN (BioGRID) [PMID 35256949]; PRP4K (IntAct/BioGRID) [PMID 23602568]; PTPN3 (IntAct/DIP/BioGRID) [PMID 20332238, 25728925]; PTPN4 (IntAct/BioGRID) [PMID 25158884, 27246854].
MAPK12 interacts with RBKS (BioGRID) [PMID 35831314]; RCSD1 (BioGRID) [PMID 15850461]; RGS3 (HPRD) [PMID 16637659]; RLIG1 (BioGRID) [PMID 35831314]; ROBO1 (BioGRID) [PMID 22939629]; SCRIB (IntAct/BioGRID) [PMID 24550280, 29144123, 30126976]; SH3BP5 (HPRD) [PMID 15158451]; SHMT2 (BioGRID) [PMID 26344197]; SIAH1 (IntAct/BioGRID) [PMID 25416956]; SNRK (IntAct/BioGRID) [PMID 32707033]; SNTA1 (BioGRID/HPRD) [PMID 10212242]; SNTB1 (IntAct/HPRD) [PMID 10212242, 29144123, 30126976]; SNX27 (BioGRID) [PMID 34315543]; SPANXN4 (BioGRID) [PMID 33961781]; SPINT1 (BioGRID) [PMID 35831314]; SRPK1 (IntAct/BioGRID) [PMID 23602568]; SRPK3 (BioGRID) [PMID 23602568]; STATH (IntAct/BioGRID) [PMID 32707033]; STK32B (IntAct/BioGRID) [PMID 32707033]; TAB1 (BioGRID) [PMID 12429732]; TERF1 (IntAct/BioGRID) [PMID 21044950]; TOM1L1 (BioGRID) [PMID 35831314]; TRIM25 (BioGRID) [PMID 29117863]; TRIM37 (IntAct/BioGRID) [PMID 32707033]; TRIM67 (BioGRID) [PMID 36215168].
MAPK12 is in a complex with HSP90AB1 (CORUM) [PMID 24962213]; KRAS (CORUM) [PMID 24962213].